Organism: Saccharomyces cerevisiae S288C
Source: Saccharomyces Genome Database phenotype annotations

Genes whose perturbation gives this phenotype (5):
- VTC4 (Vtc4p): null, classical genetics, decreased Mg2+-dependent accumulation of Pi relative to wt cells PMID:34070801
- ERD1 (Erd1p): null, classical genetics, increased export of inorganic phosphate due to increased exocytosis PMID:36856724
- GAL7 (UDP-glucose:hexose-1-phosphate uridylyltransferase): null, classical genetics, YPGal, level reduced by 50% in this human GALT ortholog-based model of galactosemia; suppressed by deletion PMID:28213126
- RNY1 (ribonuclease T2): null, classical genetics, phosphate rich, reduction in intracellular free phosphate with increased total cellular phosphate levels in the null PMID:42786977
- PHO84 (phosphate transporter PHO84): null, classical genetics, decreased Mg2+-dependent accumulation of Pi relative to wt cells PMID:34070801

Phenotype: chemical compound accumulation: decreased (inorganic phosphate)
Parent terms: is a chemical compound accumulation: decreased
